Human alphaherpesvirus 3 envelope glycoprotein I (gene: ORF67)
Homo sapiens, Enrichr library Virus-Host PPI P-HIPSTer 2020

Set type: human proteins that interact, or are predicted to interact, with a virus or viral protein
Resource: http://phipster.org/

Genes (9):
NECTIN1 NECTIN3 SFN YWHAB YWHAE YWHAG YWHAH YWHAQ YWHAZ
